Elevated expression in Astrocytes (cell type) (part 2 of 2)
Homo sapiens, Human Protein Atlas

Genes, continued:
- MISO1: (cell type enhanced, 17.9 nCPM)
- MKRN3: (cell type enhanced, 89.9 nCPM)
- MLC1: (cell type enhanced, 156.0 nCPM)
- MLLT6: (cell type enhanced, 52.0 nCPM)
- MLYCD: (cell type enhanced, 31.0 nCPM)
- MMD2: (cell type enhanced, 308.3 nCPM)
- MMP11 (matrix metallopeptidase 11): (cell type enhanced, 1.2 nCPM)
- MMP28: (cell type enhanced, 99.8 nCPM)
- MOAP1: (cell type enhanced, 10.4 nCPM)
- MOSMO: (cell type enhanced, 82.9 nCPM)
- MOXD1: (cell type enhanced, 73.2 nCPM)
- MRAS: (cell type enhanced, 131.7 nCPM)
- MRM1: (cell type enhanced, 4.4 nCPM)
- MRM2: (cell type enhanced, 4.2 nCPM)
- MRNIP (MRN complex interacting protein): (cell type enhanced, 33.2 nCPM)
- MRO: (cell type enhanced, 47.3 nCPM)
- MROH6: (cell type enhanced, 2.6 nCPM)
- MRPL38: (cell type enhanced, 23.2 nCPM)
- MRPS12: (cell type enhanced, 4.3 nCPM)
- MRPS18B (mitochondrial ribosomal protein S18B): (cell type enhanced, 11.0 nCPM)
- MRPS5: (cell type enhanced, 71.6 nCPM)
- MSH5: (cell type enhanced, 14.0 nCPM)
- MSRA: (cell type enhanced, 321.0 nCPM)
- MT3: (cell type enhanced, 462.5 nCPM)
- MTMR10: (cell type enhanced, 107.9 nCPM)
- MTMR9: (cell type enhanced, 41.1 nCPM)
- MTSS2: (cell type enhanced, 276.4 nCPM)
- MYG1: (cell type enhanced, 7.7 nCPM)
- MYH15: (cell type enhanced, 26.7 nCPM)
- MYO19: (cell type enhanced, 44.9 nCPM)
- MYORG: (cell type enhanced, 35.7 nCPM)
- NAA11: (cell type enhanced, 26.0 nCPM)
- NADK2: (cell type enhanced, 146.0 nCPM)
- NALCN: (cell type enhanced, 233.4 nCPM)
- NAPEPLD: (cell type enhanced, 72.1 nCPM)
- NAV2: (cell type enhanced, 951.0 nCPM)
- NAV3: (cell type enhanced, 1892.0 nCPM)
- NBPF19: (cell type enhanced, 33.8 nCPM)
- NCAM1: (cell type enhanced, 954.9 nCPM)
- NCAM2: (cell type enhanced, 1271.1 nCPM)
- NCAN: (cell type enriched, 239.4 nCPM)
- NDP: (cell type enhanced, 34.9 nCPM)
- NDRG2: (cell type enhanced, 392.7 nCPM)
- NDST2: (cell type enhanced, 2.6 nCPM)
- NEBL: (cell type enhanced, 1700.5 nCPM)
- NEIL2: (cell type enhanced, 7.0 nCPM)
- NEO1: (cell type enhanced, 371.6 nCPM)
- NEU1: (cell type enhanced, 8.0 nCPM)
- NEURL4: (cell type enhanced, 11.0 nCPM)
- NFASC (neurofascin): (cell type enhanced, 173.5 nCPM)
- NFATC4: (group enriched, 54.4 nCPM)
- NFIA: (cell type enhanced, 1727.8 nCPM)
- NFKBIL1 (NFKB inhibitor like 1): (cell type enhanced, 12.0 nCPM)
- NHSL1: (cell type enhanced, 939.5 nCPM)
- NICN1: (group enriched, 2.4 nCPM)
- NIM1K (NIM1 serine/threonine protein kinase): (cell type enhanced, 65.5 nCPM)
- NKAIN3: (cell type enhanced, 2221.5 nCPM)
- NKAIN4: (cell type enhanced, 115.6 nCPM)
- NLGN2: (group enriched, 36.2 nCPM)
- NLGN3: (cell type enhanced, 34.6 nCPM)
- NLGN4X: (cell type enhanced, 175.0 nCPM)
- NME2: (cell type enhanced, 20.9 nCPM)
- NOP2: (cell type enhanced, 10.3 nCPM)
- NOTCH1: (cell type enhanced, 77.3 nCPM)
- NPAS3: (cell type enhanced, 5583.4 nCPM)
- NPEPL1: (cell type enhanced, 51.7 nCPM)
- NPFFR1 (neuropeptide FF receptor 1): (cell type enhanced, 20.5 nCPM)
- NPHP3: (group enriched, 101.1 nCPM)
- NPIPA1: (cell type enhanced, 34.8 nCPM)
- NPIPA7: (cell type enhanced, 1.1 nCPM)
- NPIPB3 (nuclear pore complex interacting protein family member B3): (cell type enhanced, 4.3 nCPM)
- NPL: (cell type enhanced, 380.2 nCPM)
- NR2F1: (cell type enhanced, 157.9 nCPM)
- NRBP2: (cell type enhanced, 91.4 nCPM)
- NRCAM: (cell type enhanced, 935.1 nCPM)
- NRG3: (cell type enhanced, 5328.1 nCPM)
- NRL: (cell type enhanced, 8.1 nCPM)
- NRN1L: (cell type enhanced, 3.4 nCPM)
- NRSN1: (cell type enhanced, 49.4 nCPM)
- NRXN1: (cell type enhanced, 5666.4 nCPM)
- NSMF: (cell type enhanced, 119.6 nCPM)
- NTM: (cell type enhanced, 3562.3 nCPM)
- NTN5: (cell type enhanced, 6.8 nCPM)
- NTNG2: (cell type enhanced, 54.6 nCPM)
- NTRK2: (cell type enhanced, 2373.3 nCPM)
- NTRK3: (cell type enhanced, 535.0 nCPM)
- NTSR2: (cell type enriched, 55.0 nCPM)
- NUDT3: (cell type enhanced, 229.4 nCPM)
- NUP160: (cell type enhanced, 58.2 nCPM)
- NYAP1: (cell type enhanced, 13.8 nCPM)
- OAF: (cell type enhanced, 126.1 nCPM)
- OGFOD2: (cell type enhanced, 6.5 nCPM)
- OGFRL1 (opioid growth factor receptor like 1): (cell type enhanced, 266.0 nCPM)
- OLFM2: (cell type enhanced, 199.8 nCPM)
- OPHN1 (oligophrenin 1): (cell type enhanced, 796.8 nCPM)
- OR2H2: (cell type enhanced, 3.3 nCPM)
- OSBPL11: (cell type enhanced, 157.0 nCPM)
- OSBPL6: (cell type enhanced, 366.9 nCPM)
- OTUD1: (cell type enhanced, 4.2 nCPM)
- OTUD7A (OTU deubiquitinase 7A): (cell type enhanced, 254.4 nCPM)
- OTX1: (cell type enhanced, 11.2 nCPM)
- P2RY1: (cell type enhanced, 47.7 nCPM)
- PABPN1: (cell type enhanced, 192.7 nCPM)
- PALM: (cell type enhanced, 125.4 nCPM)
- PAMR1 (peptidase domain containing associated with muscle regeneration 1): (cell type enhanced, 636.4 nCPM)
- PANK4: (cell type enhanced, 7.1 nCPM)
- PAPLN: (cell type enhanced, 168.0 nCPM)
- PAQR6 (progestin and adipoQ receptor family member 6): (cell type enhanced, 55.9 nCPM)
- PARN: (cell type enhanced, 75.5 nCPM)
- PAX6 (paired box 6): (cell type enhanced, 90.7 nCPM)
- PBX2: (cell type enhanced, 21.4 nCPM)
- PCDH10: (cell type enhanced, 74.6 nCPM)
- PCDH17: (cell type enhanced, 139.5 nCPM)
- PCDH7: (cell type enhanced, 554.1 nCPM)
- PCDH9: (cell type enhanced, 6654.5 nCPM)
- PCDHA4: (cell type enhanced, 1.3 nCPM)
- PCDHA6: (cell type enhanced, 15.4 nCPM)
- PCDHB14: (group enriched, 12.3 nCPM)
- PCDHGA10: (group enriched, 30.1 nCPM)
- PCDHGA11 (protocadherin gamma subfamily A, 11): (cell type enhanced, 1.4 nCPM)
- PCDHGA12: (cell type enhanced, 2.5 nCPM)
- PCDHGA2 (protocadherin gamma subfamily A, 2): (cell type enhanced, 1.9 nCPM)
- PCDHGA3: (cell type enhanced, 3.6 nCPM)
- PCDHGA5: (cell type enhanced, 8.2 nCPM)
- PCDHGA6: (cell type enhanced, 9.6 nCPM)
- PCDHGA7: (cell type enhanced, 1.8 nCPM)
- PCDHGA9 (protocadherin gamma subfamily A, 9): (cell type enhanced, 1.7 nCPM)
- PCDHGB3: (cell type enhanced, 1.1 nCPM)
- PCDHGB4: (cell type enhanced, 9.0 nCPM)
- PCDHGB6: (cell type enhanced, 6.1 nCPM)
- PCDHGB7: (cell type enhanced, 2.5 nCPM)
- PCDHGC3: (cell type enhanced, 217.1 nCPM)
- PCYT1B: (cell type enhanced, 43.1 nCPM)
- PDCD6: (cell type enhanced, 36.4 nCPM)
- PDE4B: (cell type enhanced, 983.5 nCPM)
- PDE4C (phosphodiesterase 4C): (cell type enhanced, 1.0 nCPM)
- PDE7B: (cell type enhanced, 539.3 nCPM)
- PDE8B: (cell type enhanced, 85.0 nCPM)
- PDGFRB (platelet derived growth factor receptor beta): (cell type enhanced, 136.2 nCPM)
- PDZD4: (cell type enhanced, 17.5 nCPM)
- PDZD9: (cell type enhanced, 2.7 nCPM)
- PEX26: (cell type enhanced, 12.3 nCPM)
- PFDN5: (cell type enhanced, 49.0 nCPM)
- PHACTR3: (cell type enhanced, 336.3 nCPM)
- PHF1: (cell type enhanced, 30.2 nCPM)
- PHF21B: (cell type enhanced, 229.8 nCPM)
- PHKA1: (cell type enhanced, 153.7 nCPM)
- PHYHD1: (cell type enhanced, 56.9 nCPM)
- PHYHIPL: (cell type enhanced, 377.2 nCPM)
- PIGS (phosphatidylinositol glycan anchor biosynthesis class S): (cell type enhanced, 17.2 nCPM)
- PIGW: (cell type enhanced, 2.1 nCPM)
- PIK3R2: (group enriched, 12.7 nCPM)
- PILRB (paired immunoglobin like type 2 receptor beta): (cell type enhanced, 57.6 nCPM)
- PIP4K2B: (cell type enhanced, 29.1 nCPM)
- PIRT: (group enriched, 20.5 nCPM)
- PITPNC1: (cell type enhanced, 2098.3 nCPM)
- PLA2G4B: (group enriched, 22.5 nCPM)
- PLCG1: (cell type enhanced, 94.6 nCPM)
- PLK5: (cell type enhanced, 31.4 nCPM)
- PLPP3: (cell type enhanced, 279.4 nCPM)
- PLSCR3 (phospholipid scramblase 3): (group enriched, 6.5 nCPM)
- PLSCR4: (cell type enhanced, 197.0 nCPM)
- PLXNB1: (cell type enhanced, 172.1 nCPM)
- PLXNB3: (cell type enhanced, 56.8 nCPM)
- PMF1: (cell type enhanced, 18.8 nCPM)
- PMP2: (cell type enhanced, 117.2 nCPM)
- PNPLA7: (cell type enhanced, 82.9 nCPM)
- PODNL1: (cell type enhanced, 2.9 nCPM)
- POLR2J3-UPK3BL2: (cell type enhanced, 1.0 nCPM)
- POLR3E: (cell type enhanced, 19.2 nCPM)
- PON2: (cell type enhanced, 458.1 nCPM)
- POU3F2: (cell type enhanced, 96.1 nCPM)
- POU3F4: (cell type enhanced, 7.8 nCPM)
- POU6F2: (cell type enhanced, 131.5 nCPM)
- PPAN: (group enriched, 4.7 nCPM)
- PPFIA1: (cell type enhanced, 245.1 nCPM)
- PPM1B: (cell type enhanced, 136.7 nCPM)
- PPP1R3C: (cell type enhanced, 139.6 nCPM)
- PPP2R2B: (cell type enhanced, 2900.2 nCPM)
- PPP2R2C: (cell type enhanced, 97.4 nCPM)
- PPP4R4: (group enriched, 79.6 nCPM)
- PPT2: (cell type enhanced, 5.7 nCPM)
- PRAG1: (cell type enhanced, 33.3 nCPM)
- PRDM16: (cell type enhanced, 222.4 nCPM)
- PRELID3A: (cell type enhanced, 21.5 nCPM)
- PREX2: (cell type enhanced, 1133.7 nCPM)
- PRICKLE4: (cell type enhanced, 1.4 nCPM)
- PRKACA: (cell type enhanced, 23.8 nCPM)
- PRKAG1: (cell type enhanced, 30.1 nCPM)
- PRKCA (protein kinase C alpha): (cell type enhanced, 1157.1 nCPM)
- PRODH: (group enriched, 12.8 nCPM)
- PRORP: (group enriched, 60.9 nCPM)
- PRR3: (cell type enhanced, 18.4 nCPM)
- PRR5: (cell type enhanced, 47.1 nCPM)
- PRRT1: (cell type enhanced, 7.4 nCPM)
- PRRT2: (cell type enhanced, 55.4 nCPM)
- PRRX1: (cell type enhanced, 224.5 nCPM)
- PRSS50: (cell type enhanced, 1.9 nCPM)
- PRSS51 (serine protease 51): (cell type enhanced, 6.7 nCPM)
- PRSS53: (cell type enhanced, 3.4 nCPM)
- PRTFDC1: (cell type enhanced, 139.8 nCPM)
- PSAT1: (cell type enhanced, 101.6 nCPM)
- PSD2: (group enriched, 253.2 nCPM)
- PSMA2: (cell type enhanced, 4.0 nCPM)
- PSMA6: (group enriched, 34.5 nCPM)
- PTCHD1: (cell type enhanced, 105.5 nCPM)
- PTEN: (cell type enhanced, 120.7 nCPM)
- PTGES3L: (cell type enhanced, 1.5 nCPM)
- PTGR2: (cell type enhanced, 17.5 nCPM)
- PTPRCAP: (cell type enhanced, 5.3 nCPM)
- PTPRK: (cell type enhanced, 229.4 nCPM)
- PTPRZ1: (cell type enhanced, 981.3 nCPM)
- PURG: (cell type enhanced, 89.1 nCPM)
- PYCR2 (pyrroline-5-carboxylate reductase 2): (cell type enhanced, 11.8 nCPM)
- PYCR3: (cell type enhanced, 3.0 nCPM)
- QKI: (cell type enhanced, 1812.3 nCPM)
- QRICH1: (cell type enhanced, 34.4 nCPM)
- RAB24: (cell type enhanced, 31.8 nCPM)
- RAB43: (cell type enhanced, 4.4 nCPM)
- RAB4B: (group enriched, 32.7 nCPM)
- RABGEF1: (group enriched, 188.8 nCPM)
- RAD50: (group enriched, 88.7 nCPM)
- RANBP3L (RAN binding protein 3 like): (cell type enhanced, 559.3 nCPM)
- RAPGEF3: (cell type enhanced, 134.1 nCPM)
- RAPGEF6: (cell type enhanced, 114.2 nCPM)
- RASA3: (cell type enhanced, 38.4 nCPM)
- RASA4: (cell type enhanced, 12.9 nCPM)
- RASL10A: (cell type enhanced, 46.5 nCPM)
- RASL12 (RAS like family 12): (cell type enhanced, 63.8 nCPM)
- RASSF4: (cell type enhanced, 173.2 nCPM)
- RAVER2: (cell type enhanced, 150.3 nCPM)
- RBAK: (group enriched, 14.6 nCPM)
- RBFOX2 (RNA binding fox-1 homolog 2): (cell type enhanced, 269.7 nCPM)
- RBM14: (group enriched, 36.4 nCPM)
- RBM34: (cell type enhanced, 15.5 nCPM)
- RBMS3: (cell type enhanced, 1452.6 nCPM)
- RBSN: (cell type enhanced, 33.6 nCPM)
- RCC2: (cell type enhanced, 20.8 nCPM)
- RFTN2: (cell type enhanced, 255.0 nCPM)
- RFX4: (cell type enhanced, 688.3 nCPM)
- RGL2: (cell type enhanced, 64.9 nCPM)
- RGMA: (cell type enhanced, 288.7 nCPM)
- RGPD5: (group enriched, 2.6 nCPM)
- RGS11: (cell type enhanced, 40.1 nCPM)
- RGS20: (group enriched, 271.3 nCPM)
- RGS6: (cell type enhanced, 395.2 nCPM)
- RGS7 (regulator of G protein signaling 7): (cell type enhanced, 578.5 nCPM)
- RHBDL3: (cell type enhanced, 89.8 nCPM)
- RHOJ: (cell type enhanced, 199.1 nCPM)
- RHPN1: (cell type enhanced, 72.4 nCPM)
- RIGI: (cell type enhanced, 37.2 nCPM)
- RING1: (cell type enhanced, 42.6 nCPM)
- RNASEK: (cell type enhanced, 41.3 nCPM)
- RNF103 (ring finger protein 103): (cell type enhanced, 34.5 nCPM)
- RNF112: (cell type enhanced, 10.8 nCPM)
- RNF182: (cell type enhanced, 96.9 nCPM)
- RNF229: (cell type enhanced, 11.1 nCPM)
- RNF31: (group enriched, 22.7 nCPM)
- RNF43: (cell type enhanced, 38.8 nCPM)
- RNF5: (cell type enhanced, 5.1 nCPM)
- ROBO3: (cell type enhanced, 59.9 nCPM)
- ROGDI (rogdi atypical leucine zipper): (cell type enhanced, 20.7 nCPM)
- RORA: (cell type enhanced, 3789.4 nCPM)
- RORB: (cell type enhanced, 481.7 nCPM)
- RPS6KA2: (cell type enhanced, 833.4 nCPM)
- RSPO4 (R-spondin 4): (cell type enhanced, 20.0 nCPM)
- RTEL1: (cell type enhanced, 11.3 nCPM)
- RWDD3: (cell type enhanced, 52.4 nCPM)
- RXRB: (cell type enhanced, 16.5 nCPM)
- RYR3: (cell type enhanced, 1440.6 nCPM)
- S100B: (cell type enhanced, 256.4 nCPM)
- S1PR1: (cell type enhanced, 40.7 nCPM)
- SALL1: (cell type enhanced, 20.6 nCPM)
- SALL2: (cell type enhanced, 30.1 nCPM)
- SALL3: (cell type enhanced, 62.2 nCPM)
- SAMD1: (cell type enhanced, 12.5 nCPM)
- SAP25 (Sin3A associated protein 25): (cell type enhanced, 11.2 nCPM)
- SAPCD1: (cell type enhanced, 7.2 nCPM)
- SASH1: (cell type enhanced, 730.4 nCPM)
- SCAMP3: (cell type enhanced, 20.3 nCPM)
- SCARA3: (cell type enhanced, 114.3 nCPM)
- SCARF1: (cell type enhanced, 7.0 nCPM)
- SCD5: (cell type enhanced, 403.2 nCPM)
- SCG3 (secretogranin III): (cell type enhanced, 114.5 nCPM)
- SCHIP1: (cell type enhanced, 73.5 nCPM)
- SCLY (selenocysteine lyase): (group enriched, 31.6 nCPM)
- SCN11A: (cell type enhanced, 42.8 nCPM)
- SCNN1D: (cell type enhanced, 13.1 nCPM)
- SCRG1: (cell type enhanced, 84.2 nCPM)
- SCRIB: (cell type enhanced, 38.8 nCPM)
- SDCCAG8 (SHH signaling and ciliogenesis regulator SDCCAG8): (cell type enhanced, 262.4 nCPM)
- SDHA: (cell type enhanced, 32.2 nCPM)
- SEC14L2 (SEC14 like lipid binding 2): (cell type enhanced, 67.6 nCPM)
- SENP3: (group enriched, 27.1 nCPM)
- SEPTIN3: (cell type enhanced, 21.9 nCPM)
- SEPTIN5: (cell type enhanced, 9.1 nCPM)
- SERF1A: (cell type enhanced, 1.7 nCPM)
- SERPINA3: (cell type enriched, 9.4 nCPM)
- SERPINE2: (cell type enhanced, 313.1 nCPM)
- SERPINI2 (serpin family I member 2): (cell type enhanced, 153.1 nCPM)
- SERTAD4: (cell type enhanced, 3.6 nCPM)
- SESN2: (cell type enhanced, 6.8 nCPM)
- SFXN5 (sideroflexin 5): (cell type enhanced, 713.1 nCPM)
- SGCD (sarcoglycan delta): (cell type enhanced, 698.8 nCPM)
- SGIP1: (cell type enhanced, 498.7 nCPM)
- SGK3: (cell type enhanced, 252.1 nCPM)
- SGPL1: (cell type enhanced, 37.1 nCPM)
- SH3BGR: (cell type enhanced, 28.7 nCPM)
- SHB: (cell type enhanced, 22.3 nCPM)
- SHC2: (cell type enhanced, 49.0 nCPM)
- SHISA6: (cell type enhanced, 136.5 nCPM)
- SIRPA: (cell type enhanced, 160.1 nCPM)
- SKIC2: (cell type enhanced, 16.0 nCPM)
- SLC13A5: (cell type enhanced, 42.5 nCPM)
- SLC14A1: (cell type enhanced, 477.7 nCPM)
- SLC15A2: (cell type enhanced, 206.0 nCPM)
- SLC15A5: (cell type enhanced, 7.2 nCPM)
- SLC18B1 (solute carrier family 18 member B1): (cell type enhanced, 143.2 nCPM)
- SLC1A2: (cell type enriched, 6365.0 nCPM)
- SLC1A3: (cell type enhanced, 2441.8 nCPM)
- SLC1A4: (cell type enhanced, 145.9 nCPM)
- SLC25A18 (solute carrier family 25 member 18): (group enriched, 345.2 nCPM)
- SLC25A26: (cell type enhanced, 50.2 nCPM)
- SLC25A32: (cell type enhanced, 21.6 nCPM)
- SLC25A48: (cell type enhanced, 158.4 nCPM)
- SLC25A51: (group enriched, 22.2 nCPM)
- SLC27A1: (cell type enhanced, 130.4 nCPM)
- SLC2A4 (solute carrier family 2 member 4): (cell type enhanced, 4.8 nCPM)
- SLC2A6: (cell type enhanced, 9.7 nCPM)
- SLC30A10: (cell type enhanced, 110.9 nCPM)
- SLC33A1: (cell type enhanced, 30.2 nCPM)
- SLC35F1: (cell type enhanced, 446.1 nCPM)
- SLC35G2: (cell type enhanced, 87.7 nCPM)
- SLC37A4: (cell type enhanced, 7.1 nCPM)
- SLC38A3: (cell type enhanced, 23.1 nCPM)
- SLC39A11 (solute carrier family 39 member 11): (cell type enhanced, 570.7 nCPM)
- SLC4A4: (cell type enhanced, 1379.0 nCPM)
- SLC52A2: (cell type enhanced, 6.9 nCPM)
- SLC6A1: (cell type enhanced, 287.7 nCPM)
- SLC6A11: (cell type enhanced, 300.3 nCPM)
- SLC7A10: (group enriched, 58.8 nCPM)
- SLC7A11: (cell type enhanced, 423.8 nCPM)
- SLCO1C1: (cell type enhanced, 315.5 nCPM)
- SLITRK2: (cell type enhanced, 86.0 nCPM)
- SLX1A: (cell type enhanced, 5.9 nCPM)
- SMCR8: (cell type enhanced, 4.5 nCPM)
- SMG8: (cell type enhanced, 5.0 nCPM)
- SMIM10L1: (cell type enhanced, 8.3 nCPM)
- SMIM11: (cell type enhanced, 1.4 nCPM)
- SMIM45: (cell type enhanced, 8.9 nCPM)
- SMIM48: (cell type enhanced, 20.6 nCPM)
- SMN2: (cell type enhanced, 7.7 nCPM)
- SMO: (cell type enhanced, 41.8 nCPM)
- SNCAIP: (cell type enhanced, 129.3 nCPM)
- SNPH: (cell type enhanced, 21.2 nCPM)
- SNTA1: (cell type enhanced, 165.9 nCPM)
- SNX14: (cell type enhanced, 135.5 nCPM)
- SNX15: (cell type enhanced, 8.3 nCPM)
- SORBS1: (cell type enhanced, 1464.9 nCPM)
- SORCS2: (cell type enhanced, 211.3 nCPM)
- SOX2: (cell type enhanced, 2.1 nCPM)
- SOX21: (cell type enhanced, 15.7 nCPM)
- SOX5: (cell type enhanced, 2417.9 nCPM)
- SPARCL1: (cell type enhanced, 1513.6 nCPM)
- SPATA13: (cell type enhanced, 138.8 nCPM)
- SPATC1L: (cell type enhanced, 5.2 nCPM)
- SPECC1L: (group enriched, 122.4 nCPM)
- SPEG: (cell type enhanced, 53.3 nCPM)
- SPICE1: (cell type enhanced, 33.4 nCPM)
- SPNS1: (cell type enhanced, 15.1 nCPM)
- SPON1: (cell type enhanced, 546.2 nCPM)
- SPOUT1: (cell type enhanced, 20.5 nCPM)
- SRD5A3: (cell type enhanced, 5.7 nCPM)
- SRSF6: (cell type enhanced, 81.2 nCPM)
- ST3GAL3: (group enriched, 115.4 nCPM)
- ST6GAL2: (cell type enhanced, 79.0 nCPM)
- ST6GALNAC6: (cell type enhanced, 11.6 nCPM)
- ST8SIA1: (cell type enhanced, 161.7 nCPM)
- STIMATE: (cell type enhanced, 27.3 nCPM)
- STK32A: (cell type enhanced, 118.7 nCPM)
- STN1: (cell type enhanced, 13.7 nCPM)
- STON1: (cell type enhanced, 17.1 nCPM)
- STON2: (cell type enhanced, 415.5 nCPM)
- STOX1: (cell type enhanced, 155.1 nCPM)
- STRADA: (cell type enhanced, 76.0 nCPM)
- STUM: (cell type enhanced, 66.5 nCPM)
- STX16: (group enriched, 39.6 nCPM)
- SULT1A1: (cell type enhanced, 42.5 nCPM)
- SULT1A3: (cell type enhanced, 6.5 nCPM)
- SURF4: (cell type enhanced, 24.6 nCPM)
- SYNCRIP: (cell type enhanced, 32.8 nCPM)
- SYNGAP1: (cell type enhanced, 56.7 nCPM)
- SYS1: (cell type enhanced, 6.2 nCPM)
- SYT11: (cell type enhanced, 148.6 nCPM)
- SYT17: (cell type enhanced, 179.5 nCPM)
- SYT9: (cell type enhanced, 95.9 nCPM)
- TAF15: (cell type enhanced, 169.5 nCPM)
- TAFA1: (cell type enhanced, 137.2 nCPM)
- TAFA5 (TAFA chemokine like family member 5): (cell type enhanced, 195.3 nCPM)
- TAP1: (cell type enhanced, 10.8 nCPM)
- TAP2: (cell type enhanced, 12.5 nCPM)
- TAPBP: (cell type enhanced, 40.1 nCPM)
- TBC1D24: (cell type enhanced, 17.2 nCPM)
- TBC1D30: (cell type enhanced, 20.3 nCPM)
- TBC1D9B: (cell type enhanced, 30.5 nCPM)
- TBCE (tubulin folding cofactor E): (cell type enhanced, 1.5 nCPM)
- TBCEL: (cell type enhanced, 30.9 nCPM)
- TBKBP1: (cell type enhanced, 17.9 nCPM)
- TCAF1: (cell type enhanced, 33.7 nCPM)
- TCP10L: (cell type enhanced, 50.5 nCPM)
- TENM2: (cell type enhanced, 890.1 nCPM)
- TGFB2: (cell type enhanced, 129.5 nCPM)
- THBS4: (cell type enhanced, 67.8 nCPM)
- THNSL1: (cell type enhanced, 6.1 nCPM)
- THSD1: (cell type enhanced, 42.0 nCPM)
- THTPA: (cell type enhanced, 8.3 nCPM)
- TICAM2: (cell type enhanced, 11.6 nCPM)
- TIGD5: (cell type enhanced, 2.8 nCPM)
- TJP1: (cell type enhanced, 502.5 nCPM)
- TJP2 (tight junction protein 2): (cell type enhanced, 113.3 nCPM)
- TLCD4: (cell type enhanced, 70.9 nCPM)
- TLR4 (toll like receptor 4): (cell type enhanced, 1.0 nCPM)
- TM9SF1: (group enriched, 12.7 nCPM)
- TMED7 (transmembrane p24 trafficking protein 7): (group enriched, 24.1 nCPM)
- TMEFF1: (cell type enhanced, 26.8 nCPM)
- TMEM108: (cell type enhanced, 364.5 nCPM)
- TMEM132A: (cell type enhanced, 101.1 nCPM)
- TMEM132B: (cell type enhanced, 248.5 nCPM)
- TMEM132E: (cell type enhanced, 8.1 nCPM)
- TMEM145: (cell type enhanced, 19.4 nCPM)
- TMEM217: (cell type enhanced, 3.6 nCPM)
- TMEM229A (transmembrane protein 229A): (cell type enhanced, 10.2 nCPM)
- TMEM240: (cell type enhanced, 14.7 nCPM)
- TMEM265 (transmembrane protein 265): (group enriched, 9.1 nCPM)
- TMEM47: (cell type enhanced, 92.3 nCPM)
- TMEM59L: (cell type enhanced, 43.0 nCPM)
- TMOD2: (cell type enhanced, 105.7 nCPM)
- TMPRSS5: (cell type enhanced, 38.6 nCPM)
- TMT1A: (cell type enhanced, 121.5 nCPM)
- TMX2: (group enriched, 46.9 nCPM)
- TNC: (cell type enhanced, 621.4 nCPM)
- TNFRSF6B: (cell type enhanced, 8.5 nCPM)
- TNFSF12: (cell type enhanced, 9.9 nCPM)
- TNFSF13: (cell type enhanced, 27.8 nCPM)
- TNIK: (cell type enhanced, 2107.1 nCPM)
- TNKS: (cell type enhanced, 228.6 nCPM)
- TNNI3K (TNNI3 interacting kinase): (cell type enhanced, 67.7 nCPM)
- TNRC6A: (cell type enhanced, 1092.7 nCPM)
- TOGARAM2: (cell type enhanced, 130.4 nCPM)
- TOMM6: (group enriched, 29.9 nCPM)
- TOP3A: (cell type enhanced, 15.8 nCPM)
- TOPORS: (cell type enhanced, 17.0 nCPM)
- TPCN1: (cell type enhanced, 304.4 nCPM)
- TPCN2: (cell type enhanced, 21.5 nCPM)
- TPD52L1 (TPD52 like 1): (cell type enhanced, 489.8 nCPM)
- TPD52L2 (TPD52 like 2): (cell type enhanced, 47.6 nCPM)
- TPP1: (cell type enhanced, 40.3 nCPM)
- TRAPPC12: (cell type enhanced, 100.3 nCPM)
- TREX1: (cell type enhanced, 9.9 nCPM)
- TRIL (TLR4 interactor with leucine rich repeats): (cell type enhanced, 69.5 nCPM)
- TRIM2: (cell type enhanced, 301.8 nCPM)
- TRIM26: (cell type enhanced, 25.5 nCPM)
- TRIM39: (group enriched, 6.9 nCPM)
- TRIM6: (cell type enhanced, 1.2 nCPM)
- TRIM69: (cell type enhanced, 24.3 nCPM)
- TRIM9: (cell type enhanced, 498.6 nCPM)
- TRO: (cell type enhanced, 13.3 nCPM)
- TRPM3: (cell type enhanced, 2692.6 nCPM)
- TRPS1: (cell type enhanced, 1204.8 nCPM)
- TRPV1: (cell type enhanced, 19.8 nCPM)
- TSC22D4: (cell type enhanced, 202.3 nCPM)
- TSEN34: (cell type enhanced, 7.4 nCPM)
- TSNAX: (group enriched, 29.0 nCPM)
- TSPAN7: (cell type enhanced, 252.4 nCPM)
- TSPOAP1: (cell type enhanced, 90.1 nCPM)
- TTBK1: (cell type enhanced, 17.2 nCPM)
- TTLL3: (cell type enhanced, 78.6 nCPM)
- TTLL4: (cell type enhanced, 50.5 nCPM)
- TTPA: (cell type enhanced, 111.4 nCPM)
- TTYH1: (cell type enhanced, 426.4 nCPM)
- TTYH2: (cell type enhanced, 76.1 nCPM)
- TUBB2B: (cell type enhanced, 159.3 nCPM)
- TUT1 (terminal uridylyl transferase 1, U6 snRNA-specific): (cell type enhanced, 3.8 nCPM)
- TVP23C: (group enriched, 78.1 nCPM)
- UAP1L1: (cell type enhanced, 25.0 nCPM)
- UBE2W: (cell type enhanced, 62.7 nCPM)
- UCN: (cell type enhanced, 8.5 nCPM)
- UNC119: (cell type enhanced, 7.3 nCPM)
- UNC79: (cell type enhanced, 154.1 nCPM)
- UPP2: (cell type enhanced, 138.5 nCPM)
- USP49: (cell type enhanced, 37.5 nCPM)
- VANGL2: (cell type enhanced, 23.7 nCPM)
- VARS2: (cell type enhanced, 20.3 nCPM)
- VASN: (cell type enhanced, 10.1 nCPM)
- VAX1: (cell type enhanced, 1.1 nCPM)
- VMA12: (cell type enhanced, 10.9 nCPM)
- VPS11 (VPS11 core subunit of CORVET and HOPS complexes): (cell type enhanced, 11.3 nCPM)
- VPS33A: (group enriched, 15.3 nCPM)
- VPS52: (cell type enhanced, 25.9 nCPM)
- VPS53: (cell type enhanced, 119.4 nCPM)
- VWCE (von Willebrand factor C and EGF domains): (cell type enhanced, 22.9 nCPM)
- VXN (vexin): (cell type enhanced, 14.3 nCPM)
- WASF3: (cell type enhanced, 245.1 nCPM)
- WBP1: (cell type enhanced, 22.7 nCPM)
- WDFY1 (WD repeat and FYVE domain containing 1): (cell type enhanced, 51.2 nCPM)
- WDR17: (cell type enhanced, 229.4 nCPM)
- WDR49 (WD repeat domain 49): (cell type enhanced, 304.6 nCPM)
- WDR83OS: (cell type enhanced, 2.5 nCPM)
- WHR1 (winged helix repair factor 1): (cell type enhanced, 9.1 nCPM)
- WNT3: (cell type enhanced, 10.4 nCPM)
- XNDC1N: (cell type enhanced, 29.3 nCPM)
- ZBTB22: (cell type enhanced, 3.1 nCPM)
- ZBTB4: (cell type enhanced, 56.9 nCPM)
- ZBTB47: (cell type enhanced, 28.5 nCPM)
- ZBTB9: (cell type enhanced, 2.5 nCPM)
- ZC2HC1B: (cell type enhanced, 3.4 nCPM)
- ZC3H11A: (group enriched, 137.2 nCPM)
- ZCCHC18 (zinc finger CCHC-type containing 18): (cell type enhanced, 6.1 nCPM)
- ZCWPW2: (cell type enhanced, 69.6 nCPM)
- ZFHX4: (cell type enhanced, 406.4 nCPM)
- ZFP41: (cell type enhanced, 6.3 nCPM)
- ZFTRAF1: (cell type enhanced, 59.9 nCPM)
- ZGPAT: (cell type enhanced, 7.5 nCPM)
- ZHX3: (cell type enhanced, 630.5 nCPM)
- ZIC1: (cell type enhanced, 95.0 nCPM)
- ZIC2: (cell type enhanced, 23.7 nCPM)
- ZIC4: (cell type enhanced, 7.8 nCPM)
- ZIC5 (Zic family zinc finger 5): (group enriched, 20.9 nCPM)
- ZKSCAN7: (cell type enhanced, 8.5 nCPM)
- ZKSCAN8P1: (cell type enhanced, 5.7 nCPM)
- ZMAT1: (cell type enhanced, 202.8 nCPM)
- ZMYM6 (zinc finger MYM-type containing 6): (cell type enhanced, 48.9 nCPM)
- ZNF10: (cell type enhanced, 63.4 nCPM)
- ZNF100: (cell type enhanced, 31.8 nCPM)
- ZNF112: (cell type enhanced, 14.4 nCPM)
- ZNF177: (cell type enhanced, 19.1 nCPM)
- ZNF197: (cell type enhanced, 55.2 nCPM)
- ZNF222: (cell type enhanced, 3.0 nCPM)
- ZNF223: (group enriched, 5.2 nCPM)
- ZNF229 (zinc finger protein 229): (cell type enhanced, 11.3 nCPM)
- ZNF23: (group enriched, 18.3 nCPM)
- ZNF251: (cell type enhanced, 49.5 nCPM)
- ZNF280B: (cell type enhanced, 8.5 nCPM)
- ZNF280D: (cell type enhanced, 224.3 nCPM)
- ZNF285: (group enriched, 8.9 nCPM)
- ZNF311: (cell type enhanced, 2.2 nCPM)
- ZNF334: (cell type enhanced, 50.0 nCPM)
- ZNF343: (cell type enhanced, 10.1 nCPM)
- ZNF345: (cell type enhanced, 54.6 nCPM)
- ZNF35: (cell type enhanced, 11.5 nCPM)
- ZNF404: (cell type enhanced, 29.0 nCPM)
- ZNF410: (cell type enhanced, 37.7 nCPM)
- ZNF423: (cell type enhanced, 117.5 nCPM)
- ZNF436: (cell type enhanced, 5.3 nCPM)
- ZNF443: (cell type enhanced, 5.3 nCPM)
- ZNF497: (cell type enhanced, 3.7 nCPM)
- ZNF501: (cell type enhanced, 4.8 nCPM)
- ZNF502: (cell type enhanced, 5.0 nCPM)
- ZNF521: (cell type enhanced, 314.5 nCPM)
- ZNF546: (cell type enhanced, 20.2 nCPM)
- ZNF559: (group enriched, 44.4 nCPM)
- ZNF568 (zinc finger protein 568): (cell type enhanced, 35.8 nCPM)
- ZNF623 (zinc finger protein 623): (cell type enhanced, 10.4 nCPM)
- ZNF625: (group enriched, 10.1 nCPM)
- ZNF713: (cell type enhanced, 22.2 nCPM)
- ZNF773: (cell type enhanced, 6.0 nCPM)
- ZNF780B: (cell type enhanced, 80.5 nCPM)
- ZNF8: (group enriched, 9.8 nCPM)
- ZNF816 (zinc finger protein 816): (cell type enhanced, 1.8 nCPM)
- ZNF844: (cell type enhanced, 13.5 nCPM)
- ZNF852: (cell type enhanced, 9.7 nCPM)
- ZNF883: (cell type enhanced, 42.4 nCPM)
- ZNF98: (cell type enhanced, 406.3 nCPM)
- ZNHIT3: (cell type enhanced, 11.6 nCPM)
- ZNRF3 (zinc and ring finger 3): (cell type enhanced, 630.8 nCPM)
- ZSWIM4: (cell type enhanced, 7.5 nCPM)
